platelet dense granule lumen
Homo sapiens, miEAA, miRPathDB GO Cellular component mature

microRNAs (2):
hsa-miR-17-3p, hsa-miR-18b-5p
